SNRK (Homo sapiens): relations recorded in curated interaction databases

SNRK interacts with ABHD5 (IntAct/BioGRID) [PMID 28514442]; ADAMTS12 (IntAct/BioGRID) [PMID 26186194, 28514442, 33961781]; ARCN1 (IntAct/BioGRID) [PMID 32707033]; CAMK2A (IntAct/BioGRID) [PMID 32707033, 33961781]; CBX3 (IntAct/BioGRID) [PMID 32707033]; COG3 (IntAct/BioGRID) [PMID 32707033]; CPVL (IntAct/BioGRID) [PMID 32707033]; CSNK2A1 (IntAct/BioGRID) [PMID 32707033]; CSNK2B (IntAct/BioGRID) [PMID 32707033]; GDF5 (IntAct/BioGRID) [PMID 28514442, 33961781]; GTF3C4 (IntAct/BioGRID) [PMID 32707033]; HSPA1A (HPRD) [PMID 16306228]; HSPA1B (HPRD) [PMID 16306228]; JUN (HPRD) [PMID 10878360]; KCNE3 (BioGRID) [PMID 33961781]; MAPK12 (IntAct/BioGRID) [PMID 32707033]; MME (BioGRID) [PMID 33961781]; MYH1 (IntAct/BioGRID) [PMID 32707033]; MYH2 (IntAct/BioGRID) [PMID 32707033]; NUP160 (IntAct/BioGRID) [PMID 32707033]; PLEKHA4 (BioGRID) [PMID 31091453]; PRKAA1 (BioGRID) [PMID 16306228]; PRKN (BioGRID) [PMID 35256949]; PRPF6 (IntAct/BioGRID) [PMID 32707033]; SFN (IntAct) [PMID 36931259].
SNRK interacts with SLC31A1 (BioGRID) [PMID 33961781]; STK11 (IntAct/BioGRID/HPRD) [PMID 15733851]; STK16 (IntAct/BioGRID) [PMID 17353931]; STUB1 (IntAct/BioGRID) [PMID 32707033]; TRIB3 (BioGRID) [PMID 28117339]; TRMT61A (IntAct/BioGRID) [PMID 32707033]; VIRMA (BioGRID) [PMID 29507755]; XPO1 (BioGRID) [PMID 26673895]; YTHDC1 (BioGRID) [PMID 34048709]; YWHAE (IntAct) [PMID 36931259].